Organism: Homo sapiens
Source: Enrichr library Rare Diseases GeneRIF Gene Lists
Set type: genes associated with a disease
Resource: https://www.ncbi.nlm.nih.gov/gene/about-generif

Genes (72):
IFNB1, TRIM5, IL12RB2, HSPA5, HLA-A, CD28, HLA-DQB1, HLA-DMA, IL4R, NFKB1, CEBPB, OAS1, HLA-DQA1, HLA-B, HLA-C, MOG, TLR4, NGLY1, IFNAR2, DDX56, IL10RA, HLA-DMB, HLA-DPA1, IL6, TAP2,
IL4, CASP8, TAP1, CEBPA, IL1R1, IL12RB1, HLA-DRB1, RAG2, TNFRSF1A, IL12B, IL5, IL2RA, IFNGR1, HLA-DPB1, COL4A1, CD209, CASP10, IL18R1, TNFRSF1B, PABPC1, TLR3, CD46, IL10RB, LTA, IL2,
IL12A, RXRA, TNF, IL1B, SLAMF1, VDR, C1QBP, RARB, MAVS, LST1, CALR, IL1RN, IL10, TRIM22, GJB2, IL2RB, TOP2B, RARA, RARG, IFNG, RIGI, SP1

Set: Rubella
